PD129494
Homo sapiens, Probes & Drugs

Targets (5):
- HTR3A (5-hydroxytryptamine receptor 3A): biochemical pActivity 6.0
- HTR3B (5-hydroxytryptamine receptor 3B): biochemical pActivity 6.0
- HTR3C (5-hydroxytryptamine receptor 3C): biochemical pActivity 6.0
- HTR3D (5-hydroxytryptamine receptor 3D): biochemical pActivity 6.0
- HTR3E (5-hydroxytryptamine receptor 3E): biochemical pActivity 6.0
